Gene set: CD163 Mediating An Anti-Inflammatory Response R-HSA-9662834
Species: Homo sapiens
Database: Enrichr library Reactome 2022
Set type: genes taking part in a curated pathway
Resource: https://reactome.org/download-data

Genes (9):
- PLK2 (polo like kinase 2)
- MYH9 (myosin heavy chain 9)
- RHBDF2 (rhomboid 5 homolog 2)
- ADAM17 (ADAM metallopeptidase domain 17)
- IL10 (interleukin 10)
- FURIN (furin, paired basic amino acid cleaving enzyme)
- CD163 (CD163 molecule)
- IL6 (interleukin 6)
- MAPK14 (mitogen-activated protein kinase 14)
